# TG(18:1(9Z)/24:1(15Z)/22:6(4Z,7Z,10Z,13Z,16Z,19Z))

Organism: Homo sapiens
Source: Harmonizome dataset HMDB Metabolites of Enzymes
Set type: metabolite
Association: protein-metabolite associations by manual literature curation
Measurement: association by literature curation

Genes (34):
CETP, CES1, APOA4, MOGAT2, CD36, CPT1B, PNLIPRP2, MOGAT3, PLB1, PNPLA3, SLC27A1, DGAT1, LIPF, MTTP, DGAT2, LIPA, MOGAT1, APOE, LIPG, CPT2, APOB, APOA5, CEL, PNPLA4, MGLL,
LIPC, CPT1A, PNLIPRP1, PNLIP, LIPE, APOA1, APOC3, LPL, P4HB

Link: http://www.hmdb.ca/metabolites/HMDB49999
